Organism: Rattus norvegicus
Source: miEAA, MNDR precursor

microRNAs (1):
rno-mir-499

microRNA set: Diabetic cardiomyopathy
